Organism: Homo sapiens
Source: miEAA, NPInter precursor

microRNAs (1):
- hsa-mir-411

microRNA set: NONHSAG040969
